CDP-diacylglycerol-inositol 3-phosphatidyltransferase activity
Aspergillus nidulans FGSC A4, Gene Ontology annotations

Catalysis of the reaction: myo-inositol + CDP-diacylglycerol = 1-phosphatidyl-1D-myo-inositol + CMP + H+.

Identifier: GO:0003881
Synonyms: phosphatidylinositol synthase activity
Parent terms: is a CDP-alcohol phosphatidyltransferase activity
Aspect: molecular function
Evidence codes: IBA biological aspect of ancestor

Genes annotated directly (1):
- ANIA_00913 (CDP-diacylglycerol--inositol 3-phosphatidyltransferase): enables, IBA
